# nuclear-transcribed mRNA poly(A) tail shortening

Organism: Candidozyma auris
Source: Gene Ontology annotations
Aspect: biological process
Evidence codes: IEA electronic annotation

Shortening of the poly(A) tail of a nuclear-transcribed mRNA from full length to an oligo(A) length.

Genes annotated directly (3):
- B9J08_003870: acts upstream of or within, IEA
- B9J08_000774: acts upstream of or within, IEA
- B9J08_002649: acts upstream of or within, IEA

Identifier: GO:0000289
Parent terms: is a nuclear-transcribed mRNA catabolic process; part of nuclear-transcribed mRNA catabolic process, deadenylation-dependent decay
